endonucleolytic cleavage to generate mature 5'-end of SSU-rRNA from (SSU-rRNA, 5.8S rRNA, LSU-rRNA)
Sus scrofa, Gene Ontology annotations

Endonucleolytic cleavage between the 5'-External Transcribed Spacer (5'-ETS) and the 5' end of the SSU-rRNA of a tricistronic rRNA transcript that contains the Small Subunit (SSU) rRNA, the 5.8S rRNA, and the Large Subunit (LSU) rRNA in that order from 5' to 3' along the primary transcript, to produce the mature end of the SSU-rRNA.

Identifier: GO:0000472
Parent terms: is a endonucleolytic cleavage of tricistronic rRNA transcript (SSU-rRNA, 5.8S rRNA, LSU-rRNA); is a rRNA 5'-end processing; part of maturation of SSU-rRNA from tricistronic rRNA transcript (SSU-rRNA, 5.8S rRNA, LSU-rRNA)
Aspect: biological process
Evidence codes: IBA biological aspect of ancestor

Genes annotated directly: involved in, IBA (5):
ABT1, FCF1, NOC4L, NOP9, TBL3
